g6pd deficiency
Homo sapiens, Harmonizome dataset GAD Gene-Disease Associations

A glucosephosphate dehydrogenase deficiency characterized by a hemolytic reaction to consumption of broad beans. (Human Disease Ontology, DOID_13628)

Set type: disease
Association: gene-disease associations curated from genetic association studies
Measurement: genetic association by data aggregation from genome-wide association and other genetic association studies

Genes (7):
G6PD IFNG TNF TGFB1 IL6 IL10 UGT1A1
